# CREB1 (cAMP responsive element binding protein 1)

Organism: Homo sapiens
Source: TransmiR v3, ChIP-seq

Level 1: binding at a predicted promoter (339):
hsa-let-7a-2, hsa-let-7a-3, hsa-let-7b, hsa-mir-100, hsa-mir-10392, hsa-mir-10393, hsa-mir-10394, hsa-mir-10395, hsa-mir-10396a, hsa-mir-10396b, hsa-mir-10397, hsa-mir-10398, hsa-mir-10399, hsa-mir-10400, hsa-mir-10401, hsa-mir-10522, hsa-mir-10523, hsa-mir-10525, hsa-mir-10526, hsa-mir-10a, hsa-mir-11181, hsa-mir-11401, hsa-mir-1184-1, hsa-mir-1184-2, hsa-mir-1184-3,
hsa-mir-1199, hsa-mir-1205, hsa-mir-1206, hsa-mir-1207, hsa-mir-12114, hsa-mir-12115, hsa-mir-12117, hsa-mir-12118, hsa-mir-12119, hsa-mir-12120, hsa-mir-12121, hsa-mir-12122, hsa-mir-12125, hsa-mir-12127, hsa-mir-12128, hsa-mir-12129, hsa-mir-12130, hsa-mir-12132, hsa-mir-12133, hsa-mir-12135, hsa-mir-12136, hsa-mir-1225, hsa-mir-1231, hsa-mir-1234, hsa-mir-124-1,
hsa-mir-1250, hsa-mir-1257, hsa-mir-125b-1, hsa-mir-126, hsa-mir-1271, hsa-mir-128-2, hsa-mir-1285-2, hsa-mir-129-2, hsa-mir-1301, hsa-mir-1302-10, hsa-mir-1302-2, hsa-mir-1302-3, hsa-mir-1302-5, hsa-mir-1302-9, hsa-mir-1305, hsa-mir-135b, hsa-mir-141, hsa-mir-144, hsa-mir-146b, hsa-mir-1470, hsa-mir-1538, hsa-mir-181c, hsa-mir-181d, hsa-mir-1843, hsa-mir-190a,
hsa-mir-195, hsa-mir-196b, hsa-mir-197, hsa-mir-1972-1, hsa-mir-1972-2, hsa-mir-1976, hsa-mir-200c, hsa-mir-208b, hsa-mir-219a-1, hsa-mir-2682, hsa-mir-26a-1, hsa-mir-3124, hsa-mir-3131, hsa-mir-3134, hsa-mir-3139, hsa-mir-3143, hsa-mir-3145, hsa-mir-3148, hsa-mir-3150b, hsa-mir-3159, hsa-mir-3166, hsa-mir-3174, hsa-mir-3180-1, hsa-mir-3180-2, hsa-mir-3180-3,
hsa-mir-3180-4, hsa-mir-3180-5, hsa-mir-3182, hsa-mir-3183, hsa-mir-3184, hsa-mir-3185, hsa-mir-3188, hsa-mir-3190, hsa-mir-3194, hsa-mir-3198-1, hsa-mir-3199-1, hsa-mir-3200, hsa-mir-320b-1, hsa-mir-325, hsa-mir-330, hsa-mir-335, hsa-mir-338, hsa-mir-33b, hsa-mir-342, hsa-mir-34a, hsa-mir-3622a, hsa-mir-3622b, hsa-mir-3648-1, hsa-mir-3648-2, hsa-mir-3649,
hsa-mir-3650, hsa-mir-3661, hsa-mir-3664, hsa-mir-3665, hsa-mir-3675, hsa-mir-3678, hsa-mir-3688-2, hsa-mir-3692, hsa-mir-3714, hsa-mir-371b, hsa-mir-384, hsa-mir-3908, hsa-mir-3910-1, hsa-mir-3911, hsa-mir-3913-1, hsa-mir-3913-2, hsa-mir-3919, hsa-mir-3921, hsa-mir-3927, hsa-mir-3928, hsa-mir-3943, hsa-mir-3975, hsa-mir-3978, hsa-mir-422a, hsa-mir-4256,
hsa-mir-4260, hsa-mir-4265, hsa-mir-4267, hsa-mir-4284, hsa-mir-4285, hsa-mir-4298, hsa-mir-4307, hsa-mir-4317, hsa-mir-4322, hsa-mir-4329, hsa-mir-4425, hsa-mir-4429, hsa-mir-4437, hsa-mir-4442, hsa-mir-4444-2, hsa-mir-4464, hsa-mir-4477a, hsa-mir-4477b, hsa-mir-4480, hsa-mir-4486, hsa-mir-4488, hsa-mir-4489, hsa-mir-4492, hsa-mir-449a, hsa-mir-449b,
hsa-mir-449c, hsa-mir-4508, hsa-mir-4514, hsa-mir-451a, hsa-mir-4520-2, hsa-mir-4521, hsa-mir-4522, hsa-mir-4526, hsa-mir-4530, hsa-mir-4536-1, hsa-mir-4536-2, hsa-mir-455, hsa-mir-4632, hsa-mir-4638, hsa-mir-4640, hsa-mir-4645, hsa-mir-4650-1, hsa-mir-4660, hsa-mir-4665, hsa-mir-4672, hsa-mir-4674, hsa-mir-4675, hsa-mir-4678, hsa-mir-4679-2, hsa-mir-4683,
hsa-mir-4687, hsa-mir-4692, hsa-mir-4697, hsa-mir-4698, hsa-mir-4710, hsa-mir-4712, hsa-mir-4716, hsa-mir-4728, hsa-mir-4732, hsa-mir-4733, hsa-mir-4734, hsa-mir-4736, hsa-mir-4737, hsa-mir-4746, hsa-mir-4747, hsa-mir-4754, hsa-mir-4757, hsa-mir-4763, hsa-mir-4767, hsa-mir-4793, hsa-mir-4794, hsa-mir-4797, hsa-mir-4802, hsa-mir-489, hsa-mir-492,
hsa-mir-497, hsa-mir-4999, hsa-mir-5002, hsa-mir-5004, hsa-mir-5087, hsa-mir-5093, hsa-mir-5186, hsa-mir-5188, hsa-mir-5190, hsa-mir-548a-2, hsa-mir-548ak, hsa-mir-548d-2, hsa-mir-548f-1, hsa-mir-548v, hsa-mir-548w, hsa-mir-548z, hsa-mir-5580, hsa-mir-563, hsa-mir-568, hsa-mir-5684, hsa-mir-5692c-2, hsa-mir-5693, hsa-mir-5694, hsa-mir-5696, hsa-mir-570,
hsa-mir-5703, hsa-mir-5704, hsa-mir-5707, hsa-mir-5708, hsa-mir-5787, hsa-mir-587, hsa-mir-596, hsa-mir-603, hsa-mir-604, hsa-mir-6068, hsa-mir-6073, hsa-mir-6077, hsa-mir-6083, hsa-mir-6089-1, hsa-mir-6090, hsa-mir-6129, hsa-mir-6131, hsa-mir-6132, hsa-mir-615, hsa-mir-6165, hsa-mir-639, hsa-mir-649, hsa-mir-651, hsa-mir-6511a-2, hsa-mir-652,
hsa-mir-6529, hsa-mir-653, hsa-mir-657, hsa-mir-661, hsa-mir-663a, hsa-mir-670, hsa-mir-6716, hsa-mir-6724-1, hsa-mir-6724-2, hsa-mir-6724-3, hsa-mir-6724-4, hsa-mir-6730, hsa-mir-6736, hsa-mir-6744, hsa-mir-6745, hsa-mir-6754, hsa-mir-6756, hsa-mir-6757, hsa-mir-6770-2, hsa-mir-6773, hsa-mir-6777, hsa-mir-6782, hsa-mir-6788, hsa-mir-6794, hsa-mir-6796,
hsa-mir-6828, hsa-mir-6842, hsa-mir-6859-2, hsa-mir-6859-4, hsa-mir-6880, hsa-mir-6887, hsa-mir-7112, hsa-mir-7152, hsa-mir-7155, hsa-mir-718, hsa-mir-760, hsa-mir-7844, hsa-mir-7845, hsa-mir-7846, hsa-mir-7849, hsa-mir-7850, hsa-mir-7855, hsa-mir-7973-2, hsa-mir-7977, hsa-mir-7978, hsa-mir-8058, hsa-mir-8059, hsa-mir-8065, hsa-mir-8071-1, hsa-mir-8071-2,
hsa-mir-8075, hsa-mir-8076, hsa-mir-8078, hsa-mir-8089, hsa-mir-885, hsa-mir-9-1, hsa-mir-9-2, hsa-mir-938, hsa-mir-9718, hsa-mir-9851, hsa-mir-9898, hsa-mir-9899, hsa-mir-9903, hsa-mir-9986

Level 2: binding at a promoter supported by high-throughput data (880):
hsa-mir-4722, hsa-mir-147b, hsa-mir-8063, hsa-mir-939, hsa-mir-6895, hsa-mir-6125, hsa-mir-320e, hsa-mir-6751, hsa-mir-655, hsa-mir-4646, hsa-mir-6765, hsa-mir-5591, hsa-mir-4664, hsa-mir-941-2, hsa-mir-98, hsa-mir-6734, hsa-mir-660, hsa-mir-6871, hsa-mir-4654, hsa-mir-6879, hsa-mir-6075, hsa-mir-580, hsa-mir-3137, hsa-mir-5698, hsa-mir-16-1,
hsa-mir-6731, hsa-mir-107, hsa-mir-8066, hsa-mir-4799, hsa-mir-31, hsa-mir-558, hsa-mir-6893, hsa-mir-1277, hsa-mir-4520-1, hsa-mir-7111, hsa-mir-7106, hsa-mir-619, hsa-mir-503, hsa-mir-1302-11, hsa-mir-4782, hsa-mir-6729, hsa-mir-6124, hsa-mir-4659a, hsa-mir-1197, hsa-mir-3138, hsa-mir-4721, hsa-mir-425, hsa-mir-6831, hsa-mir-940, hsa-mir-593,
hsa-mir-3609, hsa-mir-3910-2, hsa-mir-3202-1, hsa-mir-548aa-2, hsa-mir-18a, hsa-mir-4803, hsa-mir-3926-1, hsa-mir-6861, hsa-mir-1910, hsa-mir-5587, hsa-mir-4448, hsa-mir-5682, hsa-mir-4639, hsa-mir-301a, hsa-mir-376a-1, hsa-mir-6750, hsa-mir-3117, hsa-mir-548at, hsa-mir-7-2, hsa-mir-329-1, hsa-mir-6839, hsa-mir-548p, hsa-mir-6786, hsa-mir-4452, hsa-mir-154,
hsa-mir-3615, hsa-mir-5006, hsa-mir-4775, hsa-mir-3960, hsa-mir-3179-1, hsa-mir-6851, hsa-mir-378g, hsa-mir-4729, hsa-let-7a-1, hsa-mir-3125, hsa-mir-376b, hsa-mir-4506, hsa-mir-3119-2, hsa-mir-548a-3, hsa-mir-361, hsa-mir-7974, hsa-mir-4695, hsa-mir-15a, hsa-mir-3942, hsa-mir-933, hsa-mir-210, hsa-mir-376a-2, hsa-mir-628, hsa-mir-5003, hsa-mir-4700,
hsa-mir-550a-1, hsa-mir-578, hsa-mir-3939, hsa-mir-612, hsa-mir-1227, hsa-mir-3133, hsa-mir-6758, hsa-mir-8055, hsa-mir-548j, hsa-mir-6762, hsa-mir-1243, hsa-mir-6509, hsa-mir-620, hsa-mir-665, hsa-mir-4730, hsa-mir-4709, hsa-mir-4473, hsa-mir-3164, hsa-mir-3127, hsa-mir-6133, hsa-mir-6808, hsa-mir-548an, hsa-mir-4320, hsa-mir-6768, hsa-mir-6780a,
hsa-mir-6873, hsa-mir-708, hsa-mir-9-3, hsa-mir-4534, hsa-mir-27b, hsa-mir-3680-1, hsa-mir-4515, hsa-mir-4671, hsa-mir-6846, hsa-mir-153-2, hsa-mir-7854, hsa-mir-6817, hsa-mir-101-2, hsa-mir-5088, hsa-mir-4453, hsa-mir-548b, hsa-mir-1343, hsa-mir-125a, hsa-mir-1293, hsa-mir-200a, hsa-mir-6825, hsa-mir-671, hsa-mir-30b, hsa-mir-543, hsa-mir-6513,
hsa-mir-583, hsa-mir-6781, hsa-mir-1285-1, hsa-mir-140, hsa-mir-561, hsa-mir-6864, hsa-mir-6723, hsa-mir-6727, hsa-mir-582, hsa-mir-5690, hsa-mir-6885, hsa-mir-598, hsa-mir-6726, hsa-mir-548l, hsa-mir-6770-3, hsa-mir-1185-1, hsa-mir-1180, hsa-mir-375, hsa-mir-922, hsa-mir-4653, hsa-mir-1193, hsa-mir-3146, hsa-mir-4707, hsa-mir-500b, hsa-mir-1182,
hsa-mir-6511b-2, hsa-mir-6793, hsa-mir-7107, hsa-mir-148b, hsa-mir-6806, hsa-mir-3682, hsa-mir-6824, hsa-mir-4258, hsa-mir-5187, hsa-mir-941-5, hsa-mir-433, hsa-mir-6872, hsa-mir-5688, hsa-mir-4725, hsa-mir-496, hsa-mir-6841, hsa-mir-93, hsa-mir-3916, hsa-mir-22, hsa-mir-4795, hsa-mir-124-3, hsa-mir-4436b-1, hsa-mir-4423, hsa-mir-134, hsa-mir-941-3,
hsa-mir-600, hsa-mir-1322, hsa-mir-16-2, hsa-mir-3171, hsa-mir-6869, hsa-mir-556, hsa-let-7e, hsa-mir-873, hsa-mir-6070, hsa-mir-1266, hsa-mir-6849, hsa-mir-544a, hsa-mir-4648, hsa-mir-4440, hsa-mir-6868, hsa-mir-339, hsa-mir-3150a, hsa-mir-3610, hsa-mir-4438, hsa-mir-6785, hsa-mir-6890, hsa-mir-3677, hsa-mir-3135a, hsa-mir-30e, hsa-mir-6763,
hsa-mir-6827, hsa-mir-4525, hsa-mir-769, hsa-mir-103a-2, hsa-mir-5189, hsa-mir-4306, hsa-mir-664a, hsa-mir-501, hsa-mir-29c, hsa-mir-3654, hsa-mir-4295, hsa-mir-7704, hsa-mir-3679, hsa-mir-7-3, hsa-mir-7847, hsa-mir-340, hsa-mir-26b, hsa-mir-889, hsa-mir-2278, hsa-mir-1288, hsa-mir-4297, hsa-mir-4663, hsa-mir-32, hsa-mir-3179-4, hsa-mir-569,
hsa-mir-4474, hsa-mir-6511b-1, hsa-mir-4519, hsa-mir-564, hsa-mir-6514, hsa-mir-4726, hsa-mir-6740, hsa-mir-5090, hsa-mir-329-2, hsa-mir-5584, hsa-mir-7705, hsa-mir-595, hsa-mir-6818, hsa-mir-92b, hsa-mir-597, hsa-mir-1302-4, hsa-mir-6792, hsa-mir-6854, hsa-mir-4684, hsa-mir-381, hsa-mir-6810, hsa-mir-3659, hsa-mir-6790, hsa-mir-6881, hsa-mir-559,
hsa-mir-95, hsa-mir-6799, hsa-mir-6878, hsa-mir-1292, hsa-mir-26a-2, hsa-mir-6752, hsa-mir-4714, hsa-mir-4765, hsa-mir-3657, hsa-mir-6859-3, hsa-mir-362, hsa-mir-494, hsa-mir-130b, hsa-mir-541, hsa-mir-6835, hsa-mir-6732, hsa-mir-3611, hsa-mir-6738, hsa-mir-194-1, hsa-mir-193b, hsa-mir-6798, hsa-mir-6823, hsa-mir-1273c, hsa-mir-3651, hsa-mir-7109,
hsa-mir-643, hsa-mir-574, hsa-mir-3140, hsa-mir-4644, hsa-mir-5582, hsa-mir-3671, hsa-mir-4427, hsa-mir-365a, hsa-mir-1236, hsa-mir-6862-2, hsa-mir-5001, hsa-mir-101-1, hsa-mir-3941, hsa-mir-550a-3, hsa-mir-6821, hsa-mir-128-1, hsa-mir-4766, hsa-mir-6859-1, hsa-mir-1913, hsa-mir-629, hsa-mir-6811, hsa-mir-5194, hsa-mir-4449, hsa-mir-4706, hsa-mir-548ao,
hsa-mir-412, hsa-mir-1254-1, hsa-mir-4677, hsa-mir-1200, hsa-mir-5192, hsa-mir-337, hsa-mir-611, hsa-mir-124-2, hsa-mir-4458, hsa-mir-495, hsa-mir-576, hsa-mir-4512, hsa-mir-6735, hsa-mir-6892, hsa-mir-4785, hsa-mir-3684, hsa-mir-3940, hsa-mir-3115, hsa-mir-5047, hsa-mir-6802, hsa-mir-6803, hsa-mir-4751, hsa-mir-4511, hsa-mir-5094, hsa-mir-4781,
hsa-mir-491, hsa-mir-138-1, hsa-mir-5009, hsa-mir-6780b, hsa-mir-7108, hsa-mir-1267, hsa-mir-191, hsa-mir-6843, hsa-mir-30c-2, hsa-mir-345, hsa-mir-1248, hsa-mir-554, hsa-mir-548e, hsa-mir-6759, hsa-mir-132, hsa-mir-613, hsa-mir-1244-1, hsa-mir-6508, hsa-mir-1539, hsa-mir-3917, hsa-mir-6079, hsa-mir-6875, hsa-mir-589, hsa-mir-300, hsa-mir-942,
hsa-mir-153-1, hsa-mir-3658, hsa-mir-7110, hsa-mir-921, hsa-mir-640, hsa-mir-6748, hsa-mir-378j, hsa-mir-3605, hsa-mir-548n, hsa-mir-6883, hsa-mir-323b, hsa-mir-5191, hsa-mir-6833, hsa-mir-4635, hsa-mir-6746, hsa-mir-379, hsa-mir-542, hsa-mir-3973, hsa-mir-6848, hsa-mir-3656, hsa-mir-3198-2, hsa-mir-409, hsa-mir-6805, hsa-mir-92a-1, hsa-mir-377,
hsa-mir-1304, hsa-mir-3158-1, hsa-mir-876, hsa-mir-3176, hsa-mir-4308, hsa-mir-6853, hsa-mir-129-1, hsa-mir-450b, hsa-mir-3177, hsa-mir-6852, hsa-mir-6742, hsa-mir-6830, hsa-mir-6774, hsa-mir-6844, hsa-mir-548h-3, hsa-mir-6504, hsa-mir-4323, hsa-mir-3116-1, hsa-mir-3064, hsa-mir-5579, hsa-mir-4680, hsa-mir-3163, hsa-mir-3667, hsa-mir-4804, hsa-mir-487a,
hsa-mir-432, hsa-mir-3935, hsa-mir-2467, hsa-mir-6829, hsa-mir-6737, hsa-mir-1181, hsa-mir-625, hsa-mir-4777, hsa-mir-642a, hsa-mir-7851, hsa-mir-6814, hsa-mir-1290, hsa-mir-544b, hsa-mir-6776, hsa-mir-1291, hsa-mir-1233-2, hsa-mir-1183, hsa-mir-4457, hsa-mir-548au, hsa-mir-6784, hsa-mir-588, hsa-mir-7703, hsa-mir-4658, hsa-mir-1258, hsa-mir-3652,
hsa-mir-3122, hsa-mir-586, hsa-mir-627, hsa-mir-1289-2, hsa-mir-761, hsa-mir-96, hsa-mir-4459, hsa-mir-659, hsa-mir-8072, hsa-mir-3192, hsa-mir-6770-1, hsa-mir-591, hsa-mir-149, hsa-mir-6778, hsa-mir-6791, hsa-mir-370, hsa-mir-614, hsa-mir-3126, hsa-mir-638, hsa-mir-548aw, hsa-mir-5586, hsa-mir-136, hsa-let-7d, hsa-mir-7976, hsa-mir-431,
hsa-mir-5699, hsa-mir-648, hsa-mir-1307, hsa-mir-548u, hsa-mir-5095, hsa-mir-634, hsa-mir-199a-2, hsa-mir-632, hsa-mir-6743, hsa-mir-3613, hsa-mir-6801, hsa-mir-4312, hsa-mir-4800, hsa-mir-215, hsa-mir-4786, hsa-mir-200b, hsa-mir-214, hsa-mir-6891, hsa-mir-6857, hsa-mir-320b-2, hsa-mir-6772, hsa-mir-4779, hsa-mir-19a, hsa-mir-4523, hsa-mir-6719,
hsa-mir-6876, hsa-mir-607, hsa-mir-4467, hsa-mir-4503, hsa-mir-5193, hsa-mir-4667, hsa-mir-28, hsa-mir-4451, hsa-mir-17, hsa-mir-429, hsa-mir-424, hsa-mir-3197, hsa-mir-4738, hsa-mir-3655, hsa-mir-6826, hsa-mir-6511a-1, hsa-mir-33a, hsa-mir-1537, hsa-mir-4723, hsa-mir-6779, hsa-mir-5687, hsa-mir-6889, hsa-mir-369, hsa-mir-4496, hsa-mir-1909,
hsa-mir-887, hsa-mir-502, hsa-mir-937, hsa-mir-5581, hsa-mir-4479, hsa-mir-4642, hsa-mir-4753, hsa-mir-6728, hsa-mir-6856, hsa-mir-4263, hsa-mir-99b, hsa-mir-212, hsa-mir-6747, hsa-mir-943, hsa-mir-3620, hsa-mir-1233-1, hsa-mir-5096, hsa-mir-4504, hsa-mir-186, hsa-mir-5089, hsa-mir-571, hsa-mir-324, hsa-mir-4517, hsa-mir-6874, hsa-mir-626,
hsa-mir-127, hsa-mir-4498, hsa-mir-4769, hsa-mir-6894, hsa-mir-6886, hsa-mir-548f-3, hsa-mir-6882, hsa-mir-450a-2, hsa-mir-6081, hsa-mir-3621, hsa-mir-636, hsa-mir-4657, hsa-mir-7114, hsa-mir-4485, hsa-mir-6769a, hsa-mir-24-1, hsa-mir-2861, hsa-mir-103a-1, hsa-mir-6787, hsa-mir-6512, hsa-mir-4439, hsa-mir-4673, hsa-mir-3155a, hsa-mir-6764, hsa-mir-668,
hsa-mir-6840, hsa-mir-6850, hsa-mir-3189, hsa-mir-99a, hsa-mir-4676, hsa-mir-3165, hsa-mir-3614, hsa-mir-656, hsa-mir-6721, hsa-mir-410, hsa-mir-1303, hsa-mir-5010, hsa-mir-4315-1, hsa-mir-181b-2, hsa-mir-6838, hsa-mir-1204, hsa-mir-106b, hsa-mir-6775, hsa-mir-4424, hsa-mir-320a, hsa-mir-1256, hsa-mir-3130-2, hsa-mir-505, hsa-mir-6753, hsa-mir-6836,
hsa-mir-5585, hsa-mir-4668, hsa-mir-8077, hsa-mir-577, hsa-mir-2681, hsa-mir-6741, hsa-mir-6816, hsa-mir-4441, hsa-mir-7856, hsa-mir-4422, hsa-mir-6812, hsa-mir-8485, hsa-mir-548bb, hsa-mir-182, hsa-mir-548al, hsa-mir-1273f, hsa-mir-5000, hsa-mir-4535, hsa-mir-382, hsa-mir-30a, hsa-mir-6820, hsa-mir-3199-2, hsa-mir-30d, hsa-let-7f-2, hsa-mir-4744,
hsa-mir-6834, hsa-mir-5692b, hsa-mir-2355, hsa-mir-4750, hsa-mir-4755, hsa-mir-1825, hsa-mir-1226, hsa-mir-550a-2, hsa-mir-635, hsa-mir-539, hsa-mir-4720, hsa-mir-4727, hsa-mir-4315-2, hsa-mir-6761, hsa-mir-3170, hsa-mir-6800, hsa-mir-4690, hsa-mir-6884, hsa-mir-664b, hsa-mir-3181, hsa-mir-4637, hsa-mir-3178, hsa-mir-637, hsa-mir-3128, hsa-mir-8086,
hsa-mir-4647, hsa-mir-3121, hsa-mir-6084, hsa-mir-1255b-2, hsa-mir-7150, hsa-mir-744, hsa-mir-486-1, hsa-mir-4735, hsa-mir-4435-1, hsa-mir-590, hsa-mir-585, hsa-mir-4499, hsa-mir-3914-2, hsa-mir-411, hsa-mir-548c, hsa-mir-3607, hsa-mir-454, hsa-mir-4691, hsa-mir-3161, hsa-mir-1253, hsa-mir-4500, hsa-mir-4705, hsa-mir-23b, hsa-mir-548ar, hsa-mir-6506,
hsa-mir-8085, hsa-mir-2276, hsa-mir-621, hsa-mir-500a, hsa-mir-616, hsa-mir-6783, hsa-mir-770, hsa-mir-4641, hsa-mir-641, hsa-mir-6832, hsa-mir-941-4, hsa-mir-624, hsa-mir-4304, hsa-mir-5695, hsa-mir-658, hsa-mir-3691, hsa-mir-3922, hsa-mir-6837, hsa-mir-1908, hsa-mir-6502, hsa-mir-4771-2, hsa-mir-4784, hsa-mir-4633, hsa-mir-6865, hsa-mir-579,
hsa-mir-2277, hsa-mir-25, hsa-mir-151a, hsa-mir-567, hsa-mir-1228, hsa-mir-3153, hsa-mir-6804, hsa-mir-3173, hsa-mir-6505, hsa-mir-6855, hsa-mir-1273d, hsa-mir-299, hsa-mir-1306, hsa-mir-548k, hsa-mir-301b, hsa-mir-326, hsa-mir-3162, hsa-mir-1273g, hsa-mir-766, hsa-mir-185, hsa-mir-6877, hsa-mir-762, hsa-mir-6766, hsa-mir-4796, hsa-mir-6516,
hsa-mir-8064, hsa-mir-3618, hsa-mir-5091, hsa-mir-623, hsa-mir-1289-1, hsa-mir-4655, hsa-mir-6807, hsa-mir-4745, hsa-mir-4760, hsa-mir-20a, hsa-mir-4434, hsa-mir-4731, hsa-mir-3909, hsa-mir-6862-1, hsa-mir-6888, hsa-mir-6847, hsa-mir-6749, hsa-mir-4666a, hsa-mir-224, hsa-mir-4743, hsa-mir-644a, hsa-mir-376c, hsa-mir-181a-2, hsa-mir-188, hsa-mir-609,
hsa-mir-452, hsa-mir-3653, hsa-mir-1252, hsa-mir-4435-2, hsa-mir-7641-2, hsa-mir-4482, hsa-mir-365b, hsa-mir-3936, hsa-mir-1914, hsa-mir-630, hsa-mir-4688, hsa-mir-7706, hsa-mir-758, hsa-mir-2110, hsa-mir-4768, hsa-mir-6858, hsa-mir-1276, hsa-mir-19b-1, hsa-mir-4651, hsa-mir-7161, hsa-mir-548o-2, hsa-mir-487b, hsa-mir-4669, hsa-mir-6515, hsa-mir-423,
hsa-mir-3662, hsa-mir-4685, hsa-mir-3136, hsa-mir-125b-2, hsa-mir-4749, hsa-mir-4742, hsa-mir-7113, hsa-mir-24-2, hsa-mir-504, hsa-mir-148a, hsa-mir-4469, hsa-mir-3912, hsa-let-7c, hsa-mir-4681, hsa-mir-6870, hsa-mir-548s, hsa-mir-218-2, hsa-mir-1284, hsa-mir-6739, hsa-mir-6501, hsa-mir-30c-1, hsa-mir-765, hsa-mir-450a-1, hsa-mir-29b-2, hsa-mir-378d-2,
hsa-mir-581, hsa-mir-1287, hsa-mir-877, hsa-mir-3160-1, hsa-mir-5706, hsa-mir-1469, hsa-mir-3120, hsa-mir-1255a, hsa-mir-1179, hsa-mir-601, hsa-mir-3193, hsa-mir-23a, hsa-mir-3619, hsa-mir-493, hsa-mir-532, hsa-mir-553, hsa-mir-1268b, hsa-mir-6866, hsa-mir-4764, hsa-mir-6809, hsa-mir-4762, hsa-let-7f-1, hsa-mir-1296, hsa-mir-7-1, hsa-mir-1178,
hsa-mir-6819, hsa-mir-562, hsa-mir-1278, hsa-mir-4444-1, hsa-mir-3616, hsa-mir-380, hsa-mir-4470, hsa-mir-1229, hsa-mir-3191, hsa-mir-4724, hsa-mir-183, hsa-mir-499a, hsa-mir-4748, hsa-mir-4741, hsa-mir-4761, hsa-mir-8082, hsa-mir-323a, hsa-let-7g, hsa-mir-6755, hsa-mir-6733, hsa-mir-2116, hsa-mir-15b, hsa-mir-555, hsa-mir-5588, hsa-mir-3666,
hsa-mir-647, hsa-mir-3157, hsa-mir-6797, hsa-mir-1294, hsa-mir-485, hsa-mir-548ac, hsa-mir-548d-1, hsa-mir-6789, hsa-mir-5697, hsa-mir-676, hsa-mir-196a-1, hsa-mir-1185-2, hsa-mir-3944, hsa-mir-193a, hsa-let-7i, hsa-mir-4292, hsa-mir-27a, hsa-mir-3680-2, hsa-mir-484, hsa-mir-654, hsa-mir-6767, hsa-mir-3132, hsa-mir-2909, hsa-mir-6822, hsa-mir-4774,
hsa-mir-4326, hsa-mir-941-1, hsa-mir-21, hsa-mir-5572, hsa-mir-1281
